Organism: Homo sapiens
Source: singleCellBase
Tissue: Peritoneum

Markers, PMID 33398161 (4):
- DMBT1 (deleted in malignant brain tumors 1)
- FCGBP (Fc gamma binding protein)
- PIGR (polymeric immunoglobulin receptor)
- WFDC2 (WAP four-disulfide core domain 2)

Markers, PMID 33398161 (2):
- PSCA (prostate stem cell antigen)
- TFF1 (trefoil factor 1)

Cell type: Tumor cells, Peritoneum
Subtypes: C4; C1
Papers: Single-cell dissection of intratumoral heterogeneity and lineage diversity in metastatic gastric adenocarcinoma
